Pou2f3 (POU domain, class 2, transcription factor 3)
Mus musculus, DoRothEA, low-confidence levels D and E

Confidence scale: A (highest, curated) to E (lowest, predicted from motifs or co-expression)

Confidence E, positive mode of regulation (639):
Vcpip1, H2ac20, Senp3, Prss22, Pcdhga6, Pank1, Nrip1, Golga7b, Prr23a4, Mtus2, Grwd1, Agap2, Cobll1, Galnt1, Nrarp, Ralgapb, Pglyrp4, Rras, Calhm4, Sbno1, L3mbtl4, Vps35, Itsn1, Cdh8, Rftn2,
Dsp, Pcdhb11, Sdr16c5, Ehf, Amph, Cnrip1, Tchh, Gpr87, Cyp3a59, Klk11, Scaper, Rhoh, Dse, Zfp607a, Ccdc116, Slc35d2, Unc93a, Ppargc1a, Kash5, Uqcc1, Plppr2, Hnf1b, Apaf1, Myo5b, Pgcka1,
Camsap3, Cryzl1, Bicd1, Adgrv1, Adap2, Tns4, Pcdhb12, Pglyrp3, Odad4, Anks1b, Stap2, Lrfn5, Sdr9c7, Zfp850, Ell3, Etl4, Zdhhc13, Mid1, Tcf12, Sun1, Lypd3, Krt2, Cobl, Mink1, Itga4,
Adnp, Nhlh1, Tas2r131, Zfp592, Nedd4l, Nectin4, Eif4e3, Spats2l, Prss12, Gata3, Mreg, Abca12, Akap9, Otx2, Usp49, Dlx3, Or10z1, Myo6, Cdc25b, Tmprss13, Adgrf1, Grb7, Gcsam, Dthd1, Egr2,
Pfkfb4, Plpp2, Ncmap, Alk, Abhd3, Sh2d6, Grhl2, Myh13, Smarcc1, Unc93a2, Caml, H2bc18, Tbx19, Arhgef25, Trmt112, Elmo3, Tmem40, Wwc2, Cyp3a25, Dennd4c, Cbfa2t3, Krtdap, Dsg1b, Rcc2, Lyn,
Ly6d, Atp6v1h, Syt8, Cdh1, Dmac2l, Bhlha15, Grhl1, Jkampl, Sh3yl1, Mab21l4, Alox12b, Baiap2l1, Tnrc6b, Ikbip, Mmp2, Lad1, Aloxe3, Zfp385a, Krt10, Tas2r136, Aadacl2, Nfia, Fcrla, P2ry4, Slc17a1,
H2ac1, Sdc1, Lrrtm4, Tmprss2, Dzip3, Tbc1d32, Inava, Dicer1, Zfp78, Nras, Lgals7, Lipi, Sall3, Ovch2, Ankrd13a, Id2, Endou, Slc28a3, Cntn1, Plek2, Large2, Ttc39a, Ank1, Mid1ip1, Serpina12,
Sh3bp1, Pcdhb4, Gsdmc2, Elf3, Limk2, Ntf5, Ubd, Myadml2, Slc5a1, F2rl1, Spint1, Sfn, Prdm10, Ranbp17, Cdh3, Sorbs1, Jup, Elfn2, Nlrp4b, Hs3st6, Tmem74, Pla2g4f, Rgs12, Krtap29-1, F11r,
Serpinb5, Ajuba, Map3k9, Ca13, Bend6, Gadd45a, Atp2c2, Xcr1, Zfp750, Krt75, Btbd8, Aldh1a1, Or6x1, Cldn14, Svil, Psapl1, Arhgap40, C5ar2, Kcnip1, Eps8l1, Or5k1b, Slitrk2, Mfsd2a, Pla2g3, Spata19,
Chdh, Tmem52b, Cdc50b, Cdc42bpg, Duoxa1, Bicdl2, Calm5, Sytl2, Pcdhb6, Larp4, Prr23a1, Lgalsl, Syne1, Hmbox1, Or4k15, Prickle1, Akr1d1, Mtmr10, Gpatch1, Ifnlr1, Gsdmc3, Nlrp4a, Kprp, Clpb, Smpdl3b,
Hook2, Prr23a2, Ccdc80, Rps6kc1, Tns2, Hmx2, Slc40a1, Nr6a1, Arhgef5, Muc15, Themis, 2610528J11Rik, Cyp3a57, Secisbp2l, Ttc22, Zfat, Cxcl17, Coxfa4l3, Ano9, Mpzl3, Cwf19l2, Lrch4, Abi3bp, Sbsn, Aimp1,
Camk4, Ankrd22, Dnah5, Rexo1, Tacstd2, Dock5, Mpzl2, Nlrp4c, Sdccag8, Cox8b, Srprb, Mrps18a, Nt5c3, Arl5a, Nccrp1, Cfap299, Rnf43, Slc6a9, Ptk2, Casp14, Nadk, Krt5, Atp6ap2, Triqk, Cdh22,
Duox2, Rab25, Tcf4, Usp34, Galnt4, Plch2, Chmp7, Fa2h, Jrk, Sytl5, Clasp2, Csf3, Pla2g4e, Perm1, Nrxn1, Sack1b, Ethe1, Prr23a3, Tfap2c, Sh3gl3, Kcne4, Krt80, H3f3b, Ripk4, Plekhg2,
Prrc2a, Cdk11b, Macc1, Aldh3b3, Serpinb7, Vrk2, Rubcn, Il36rn, Lypd6b, Nt5c, Nlrp4e, Akr1a1, Pkp3, Pum3, Topors, Il16, Fcrl1, Pde2a, Art5, Ptk6, Fam110a, Or4k15b, Ndst2, Rhbdl2, Rabgap1l,
Phf24, Flg2, Cps1, Slc27a2, Ddx59, Aldh3b2, Tnc, Gkap1, Tmem39b, Sos2, Ly6g6c, Myo9a, Cplane1, Tph2, Fbxl16, Glod4, BC035947, Tmem233, Flg, Cpeb3, Smad2, Fam117a, Slc34a2, Pim2, Mef2b,
Zfp428, Hmgn5, Nipal4, Foxn1, Rab4b, Ipcef1, Cnga2, Klk5, Adamts13, Sh3bgrl, Mlh1, Atf7ip, Kcne1, Ovol2, Scnn1a, Adamts6, Fgfbp1, Grip1, Stx12, Rfxap, Zmpste24, Slc22a23, Gse1, Irf6, Cyp3a16,
Esrp1, Fbxo24, Matk, Kifap3, Ppp1r13l, Fgfr3, Nhsl1, Pak6, Rnf39, Tnfaip8, Scel, Tacc2, Dsg1a, Trim40, Igsf3, Epb41l3, Aard, Pla2g4d, Yme1l1, Cyp3a44, Dmkn, Ccdc182, Serinc5, S100a14, Rbfox2,
Bicdl1, Rel, Sack1c, Bspry, Aldh1a7, Krtap7-1, Ndufa9, AA986860, Hus1, Xirp2, Igsf9, Ugt1a9, Rnf183, Pfkfb1, Ube2s, Ovol1, Krt23, Pcyt1b, Dnah3, Sinhcaf, Degs2, Map2k5, Tas2r120, Klf5, Cacnb4,
Ppp2r3a, Adam28, Upk1b, Rab27a, Cldn4, Or4k15c, Siah3, Jkamp, Pcdha9, Srf, Rsrc2, Exph5, Phc2, Ugt1a8, Polm, Gramd1c, B4galt3, Cdhr1, Kcnip4, Cyp3a13, H2bc3, Nlrp4f, Mal2, Lrp4, Cblc,
Tmem63b, Atp6v0c, Clec4f, Dsg1c, Gjb3, Esrra, Adh6b, Mst1r, Ccdc107, Atp13a4, Gjb4, Zfp607b, Phactr1, Rhov, G6pc3, Spink5, Cd300lb, Rapgefl1, Adar, Rdh12, BC016579, Trim29, Slurp1, Itgb6, Ranbp9,
Ebf1, Setd4, Slc25a12, Mypn, Cic, Clca2, Anp32e, Zfp59, Lyst, Pof1b, Tfap2a, Fat2, Golt1a, Fhip1a, Or5k1, Arhgef16, Krt15, Ube2e1, Vsig1, Tuft1, Otud7b, Brca1, Krt1, Ephb1, Lrig2,
Pcdhga5, Traf4, Rab27b, Gsdmc, Klc3, Atp8a1, Akap13, Gsdmc4, Nxt2, Stard5, Phc3, Cyp2c55, Arhgap8, Kcnk1, Fam3b, Inpp4b, Tet3, Gpcpd1, Rttn, Cyp3a11, Evpl, Aqp3, P2ry12, Ypel3, Tipin,
Blnk, Unc45a, Apoa4, Ppp4r3b, Ca12, Pclo, Krt77, Trp63, Hmcn1, Pcdhb10, Ing1, Duox1, Calm4, Fryl, Cldn1, Galnt3, Mtss1, Mta2, H2bc21, Kcnn3, Ncor1, Crb3, Krt28, H2bc14, Prdx5,
Pdzk1ip1, Sack1h, Zfp60, Pkp1, Map3k8, Cdx4, Myocd, Col17a1, Dsc3, Cdcp1, Zfp626, Maob, Ankrd35, Prss8, Top1, Efcab6, Hexb, Fbxo9, Shb, Kcnab2, Bloc1s5, Ugt1a10, Cxadr, Senp6, Faxc,
Abi1, Acvr1c, Zhx2, Sfrp2, Creg2, Sbf2, Xrn2, Ptprh, Kcnj16, Arhgef3, Wfdc5, Itprip, Rbp1, Sema4a, Poc1b, Niban1, Smim19, Clcn5, Pmel, Nutm2, Pcdhb8, Ubr2, Csnk1d, Barx2, Ttll6,
Ldb2, Ints12, Cyp3a41a, Samd7, Cdk2, Dhx32, Ppp1r14c, Crybg2, Cyp3a41b, Kplce, Adtrp, Card14, Sh3tc2, Sema4b
